microRNA set: GO0031418 l ascorbic acid binding
Species: Homo sapiens
Database: miEAA, miRWalk GO mature

microRNAs (43):
hsa-let-7a-5p, hsa-let-7i-5p, hsa-miR-1-3p, hsa-miR-122-5p, hsa-miR-124-3p, hsa-miR-125a-3p, hsa-miR-125a-5p, hsa-miR-125b-5p, hsa-miR-1260b, hsa-miR-130b-3p, hsa-miR-149-5p, hsa-miR-155-5p, hsa-miR-16-5p, hsa-miR-183-5p, hsa-miR-18a-3p, hsa-miR-192-5p, hsa-miR-19b-3p, hsa-miR-20a-5p, hsa-miR-21-5p, hsa-miR-215-5p, hsa-miR-221-3p, hsa-miR-222-3p, hsa-miR-23a-3p, hsa-miR-23b-3p, hsa-miR-26b-5p,
hsa-miR-296-3p, hsa-miR-30a-5p, hsa-miR-30c-5p, hsa-miR-320a-3p, hsa-miR-320b, hsa-miR-331-3p, hsa-miR-335-5p, hsa-miR-34a-5p, hsa-miR-375-3p, hsa-miR-425-5p, hsa-miR-484, hsa-miR-615-3p, hsa-miR-877-3p, hsa-miR-9-5p, hsa-miR-92a-3p, hsa-miR-93-5p, hsa-miR-941, hsa-miR-98-5p
